Disease: Open mouth (finding)
Species: Homo sapiens
Database: DisGeNET, all sources
UMLS: C0240379
Class: Finding

Score 0.1 to 0.3 (96):
AKT1, ATRX, KIF1A, DST, BRAF, CLTC, COL2A1, ATN1, EIF2S3, ELN, FLII, MTOR, GBA1, GRIA3, H3-3A, HNRNPK, HRAS, KCNJ6, LAMA2, MEF2C, MGAT2, NFIX, NONO, NRAS, OCRL,
PAK3, PDE4D, PPP2R1A, PPP2R5D, PRKAR1A, PSEN1, PTCH1, PURA, RAC1, REV3L, RPS6KA3, SCN8A, SLC6A8, SLC16A2, SOX5, SOX11, TBX1, TCF4, TCF20, UBA1, SLC35A2, DGCR6, ESS2, OGT, AP1S2,
ZNHIT3, MED12, DGCR2, TUBB4A, SLC9A6, DEAF1, RAI1, IL1RAPL1, IQSEC2, POGZ, PLXND1, ANKLE2, DENND5A, BICD2, MED13L, PIGN, SIN3A, PARS2, FOXP1, POMT2, MLXIPL, CCDC174, KCNK9, ACTL6B, PIGT,
ADAM22, DGCR8, PUS7, MAGEL2, AHI1, CCDC88A, MBD5, KMT2E, TBC1D24, ZSWIM6, TMEM237, ASXL3, MED25, STRADA, DIS3L2, VPS13B, AFG2A, CHAMP1, KANSL1, UNC80, NEXMIF
